# RAD51C

Organism: Homo sapiens
Source: Enrichr library BioPlex 2017
Set type: proteins that physically interact with the named protein or belong to its complex
Resource: http://bioplex.hms.harvard.edu/

Genes (10):
- ADAMTS4 (ADAM metallopeptidase with thrombospondin type 1 motif 4)
- CCDC140 (CCDC140 long non-coding RNA)
- DKKL1 (dickkopf like acrosomal protein 1)
- EFNB3 (ephrin B3)
- FAM174A (family with sequence similarity 174 member A)
- HENMT1 (HEN methyltransferase 1)
- KLHL10 (kelch like family member 10)
- PTPN9 (protein tyrosine phosphatase non-receptor type 9)
- SPACA1 (sperm acrosome associated 1)
- XRCC2 (X-ray repair cross complementing 2)
